TBX1 (T-box transcription factor 1)
Homo sapiens, ChEA3 tissue library, osteoblast

Content: genes co-expressed with the factor in samples of this tissue

Co-expressed genes (300):
CLSTN2, CALCR, RNASEH1P1, COL4A6, SLC18A3, B4GALNT4, LHX8, SH2D3C, TMEM63C, GATA3, MMP23B, FBP2, SPINK5, RNASEH1P2, CHAT, PKP2, PGBD4P8, RP11-578F21.10, CTD-2544L4.1, ZFP42, TM6SF1, KRT8, BMS1P13, BRSK2, PNMT,
PCDHA7, DDX11L16, C1orf87, DCHS2, PCDHAC1, COL4A5, ATP2B3, F2RL2, COL18A1, MMRN1, DYSF, CALY, CACNA1B, FCGBP, ESX1, GP1BB, PKIB, F2R, ACHE, GPR63, SHC2, GOLGA8K, RP3-497J21.1, RASSF4, PVALEF,
RAB11FIP1, RP11-17M15.2, NPY1R, IL31RA, PCDHB2, YRDCP1, RP11-288C17.1, STK10, TACSTD2, CACNA1H, LIN28B, FP325317.1, TLL1, ALOX5AP, STAG3L1, PCDHA8, SPARCL1, AFAP1L2, C19orf33, C2CD4C, PCDHA11, SLC30A8, SOWAHB, EFNA2, DMD,
MIOX, LCN9, PCDHA12, PCDHA14, FBN2, SLC6A10P, MPP7, SYT8, LAMP3, RP11-326C3.4, AC136616.1, AC133551.1, GYG1P2, RPL23AP73, UNC5CL, TP53TG3F, PDGFB, CH507-254M2.5, BMS1P10, SYT16, CLUHP4, OR7E1P, NDST3, FTLP17, HACD2,
RP11-460N11.2, AL031664.1, KCNH8, RASL10A, SUCNR1, TP53TG3B, DLX1, BMS1P8, BFSP1, SETP3, IMMP1LP3, CPSF1P1, PPP1R3A, EPHX3, HES4, ANXA3, PAPPA, ZBTB46, ST6GAL2, LCN12, EDN2, CCL3P1, TGFBR3L, RGPD2, INPP5F,
GLP2R, DCAF8L2, CABP7, ABCB1, ZNF467, DDX11L5, RP11-740C1.2, RP11-460E7.8, DOC2GP, BNIP3P4, C11orf71, ZFP57, GOLGA8S, CTD-2015B23.2, AC255361.1, AP000304.12, MATN3, TFEB, VN2R10P, SINHCAFP1, JAG2, FOXO6, GRIN3B, ARHGAP4, RGPD1,
RP11-462H3.2, TMEM88, TP53TG3, FBLL1, ZNF579, ADA2, PCDHA2, RASGRP2, LRRC4B, OR51E1, CDX1, NKX6-2, OR13D3P, IGF2BP1, COL9A2, PPIAP13, OC90, H2BC27P, RP11-588L15.1, CCDC88C, SFRP2, OBSCN-AS1, SDK1, HMGB1P4, CSPG4P13,
CSPG4, ITIH3, IGFBP7, AMN, CA15P1, LRCH4, TGFB2, MSI2, RP1-139D8.6, TLR9, BMS1P9, MIR1915HG, KIF26A, CACNA2D4, NOL4L, DUSP22, FZD2, TRIML2, MCRIP2P1, EXOC3L2, CBY2, RPL9P25, ADGRG4, SP8, RPL24P8,
RP11-63E16.1, KCNK3, LHX1, GLRA4, STYXL2, WNT6, CICP3, HIF3A, JUND, TFAP2B, FIGN, NLRP2, LGI3, DDX11L9, SPEM2, TRIM71, OR2A14, LRIT2, VWA5B2, B3GNT5, TTYH3, RP11-550F7.1, ZNRF2P1, AC072052.7, KCNQ4,
WSCD1, RP11-89K11.1, MYADML2, KLHL30, PCDHA5, IFITM5, MC4R, GIPC3, DNM3, SERPINA3, DGCR6, TP53TG3C, SLC25A24, FAR2P4, ISYNA1, MDFI, SEC14L1, POU3F1, FILIP1L, AC022153.1, MAMDC2, OGDHL, SLAIN1, RP11-395L14.13, CYTH1,
PLPPR3, PGGHG, SPON2, MAGEL2, HMGN1P37, TRIM9, VANGL2, TMEM125, RP11-14I2.2, AP000619.5, KRTAP5-1, IGF2BP3, CELSR3, IGDCC4, MIA, RP5-874C20.8, ITGB4, AC087650.1, FNBP1L, EPHA2, RP11-1167A19.6, AMY1B, CLDN6, FAM171A2, CORO2A,
YPEL2, CCR9, SOX18, KRT80, DNM1P34, HOXC12, CABLES1, TNNI2, EXOC2, GLT8D2, NPY, SFMBT2, HAUS1P1, GNA14, PNCK, RP11-691N7.6, RP11-445P17.6, SFT2D3, ST7, ZDHHC11, ITM2C, ZNF358, NPIPA3, THA1P, DCAKD
